Disease: congenital nongoitrous hypothyroidism 5
Species: Xenopus laevis
Database: Alliance of Genome Resources disease annotations
Description: A congenital hypothyroidism that has material basis in heterozygous mutation in the NKX2-5 gene on chromosome 5q35.
Identifier: DOID:0070125
Synonyms: CHNG5
Parent terms: is a autosomal dominant disease; is a Congenital Nongoitrous Hypothyroidism
Evidence codes: IEA electronic annotation

Associated genes (2):
- nkx2-5.L (NK2 homeobox 5 L homeolog): implicated via orthology, IEA based on NKX2-5 (Hsa)
- nkx2-5.S (NK2 homeobox 5 S homeolog): implicated via orthology, IEA based on NKX2-5 (Hsa)
